histamine oxidase activity
Sus scrofa, Gene Ontology annotations

Catalysis of the reaction: H2O + histamine + O2 = H2O2 + imidazole-4-acetaldehyde + NH4+.

Identifier: GO:0052598
Synonyms: 1H-Imidazole-4-ethanamine oxidase activity; 1H-Imidazole-4-ethanamine:oxygen oxidoreductase (deaminating) activity; histamine:oxygen oxidoreductase (deaminating) activity
Parent terms: is a diamine oxidase activity
Aspect: molecular function
Evidence codes: IEA electronic annotation; ISS sequence or structural similarity

Genes annotated directly (1):
- AOC1 (amine oxidase copper containing 1): enables, ISS; IEA
